# negative regulation of keratinocyte differentiation

Organism: Xenopus tropicalis
Source: Gene Ontology annotations
Aspect: biological process
Evidence codes: IEA electronic annotation

Any process that stops, prevents, or reduces the frequency, rate or extent of keratinocyte differentiation.

Genes annotated directly (1):
- extl3 (exostosin like glycosyltransferase 3): acts upstream of or within, IEA

Identifier: GO:0045617
Synonyms: down regulation of keratinocyte differentiation; down-regulation of keratinocyte differentiation; downregulation of keratinocyte differentiation
Parent terms: is a negative regulation of epidermal cell differentiation; is a regulation of keratinocyte differentiation; is a negative regulation of multicellular organismal process
Regulates: negatively regulates keratinocyte differentiation
